# PC-3

Organism: Homo sapiens
Source: Harmonizome dataset Klijn et al., Nat. Biotechnol., 2015 Cell Line Gene Expression Profiles
Set type: cell line
Association: gene-cell line associations by differential expression of gene across cell lines
Measurement: gene expression by RNA-seq

High expression (677):
CUL2, ANXA7, ZNF248, ECD, SIM2, LOC642361, CENPL, ADO, ZWINT, SAR1A, POLR3A, FAM149B1, DNAJC9, METTL13, MRPS16, MSMP, AP3M1, SAMD8, C3orf18, CAMK2G, KLHL20, PXN, SEC24C, ADK, ICMT,
ZSWIM8, SH3BP5L, ZSWIM8-AS1, KAT6B, PXN-AS1, PPP3CB, CHCHD1, DNAJC9-AS1, DVL1, PNPLA6, PSEN1, CCNY, APOBEC3C, PARG, CSTF2T, CPTP, NRBF2, ZNF672, SLC35F2, PRDX6, C1orf174, SNAP47, GPR153, LOC100131132, MPRIP,
SUPV3L1, TMED10P1, VTI1B, PPIF, NRP1, SLC25A39, DLG5, KLF10, PRRC2C, RGP1, CGRRF1, CEP104, COL6A2, TTLL11, UQCRC1, DCAF4, NACC1, NT5DC2, VDAC2, NDST2, PRKACA, FOSL1, IQSEC1, JMJD1C, AURKAIP1,
BIRC5, SKI, TYSND1, RPS24, BMAL2, TMEM254-AS1, ENTREP3, MIB2, CLOCK, VCL, TONSL, COL6A1, EVI5L, RASL11A, PRR11, SPATC1L, ASAH2B, C2CD2, FKBP1A, CCDC15, NGEF, MRPL55, MAF1, FAAP20, RRP15,
CDKN3, POMGNT2, PRPF31, ZNF185, PLPP3, CPSF1, DYNC1H1, IL17RC, SIPA1L1, PEX10, SHARPIN, NBPF1, PTDSS1, GET3, RER1, ZNF621, ZNF503, ISOC2, SYNJ2BP-COX16, MNAT1, UBP1, TMEM9, LOC100505991, CDCP1, BMS1P4,
COX16, HAS3, SUCO, MON1A, MIR1181, THAP3, PSMA3-AS1, DNAJC11, SNAPC1, POLR2L, ADARB1, POC1A, RBBP5, GSDMD, NRGN, ATG16L1, ZNF584, POLR3B, PPP2R5E, PLEC, VIRMA, SUMO3, CREM, ODC1, PDCD6IP,
TMX1, RGS2, IGFBP4, PIGC, PANK4, NIPA1, SLCO4A1, BOD1, RANBP3, TMEM254, RBM25, AP2A1, STYX, FAM86C1P, KLHL18, SSU72, YOD1, ZNF496, PARD3, STIMATE, MSANTD2, RAD54B, EPN1, DUSP7, RECQL4,
MRPL58, TBL1X, TOMM34, SLC25A16, CNIH1, PNMA1, WDR83, RAD18, WDHD1, POFUT4, COMMD5, RPP14, EIF2S1, LTBP1, PPIP5K2, LRRC59, ERGIC2, ZFTRAF1, WDR89, C11orf68, PSMA3, TSPAN5, ARF1, REEP3, RNF26,
ZNF251, FH, MAP4, GADD45GIP1, EFTUD2, LRRC20, KIAA0586, HIPK2, C19orf53, ST3GAL1, BAD, SNPH, AOX1, PLEKHG5, SEMA3F, FZD4, VAMP4, DCAF13, RTRAF, ASAP1, MTERF3, ANXA11, SNRK, CPNE3, FUT8,
WNK4, SLIT2, TRAPPC5, PPP4R1, MIR939, ACTN1, ZNF707, JMJD1C-AS1, SCN8A, CSNK1A1, LRRC8E, PTPN11, FAM241B, PLCD4, NSFL1C, ZNF252P, UBE2J2, ATG14, DPP9, FKBP1A-SDCBP2, NPRL2, NPAS2, DRAP1, AGPAT3, FAM43A,
RPLP0, GOSR2, LINC01547, LRRC14, C10orf55, TMEM25, PLIN4, SIDT1, ZNF37A, WDR83OS, ARSK, CDC37, LRRC47, B3GALT6, FABP5, COG1, RNF123, PLAU, SRC, ZCCHC24, STIMATE-MUSTN1, DAP, KDM4D, ELOF1, EPHA2,
ZFYVE26, PRKAR2A, SPRED1, TNFRSF11A, SLC26A5, ACP6, SULF2, SDCCAG8, FEZ2, LNP1, RASSF8, WASHC2A, IP6K1, LOC100506321, CHURC1-FNTB, SLCO4A1-AS1, ZFYVE1, PODXL, EXOC7, ATAD3A, HMGXB3, PPP1R14B, ABI3BP, ZNF699, ELOC,
PRXL2B, NFIX, EIF2AK4, ABHD8, CLCN4, EXD2, ALDH1A3, MTHFD1, MAPKAPK3, EEF1D, TMEM158, WDR82, SDF4, UQCRB, TTC7B, UBA6, MICOS13, NDUFB7, NR2C2, TBC1D5, RAN, CDK1, KIFBP, ZNF175, EXOSC4,
GUK1, NEDD1, OPRL1, NME2, NSF, GFUS, ZDHHC3, ZC3H3, EIF2D, STAB1, CDAN1, ERCC6L, TNFRSF18, GRPEL2, MEN1, PPAN, ZNF623, SIX4, OTUD6B, DPP9-AS1, NAA38, LARS2, MAX, CYC1, STX1A,
PLPPR2, SLC4A11, KCTD2, GTF2F1, NFRKB, ZACN, MBLAC2, NUDT13, USP54, ZSCAN22, PEAR1, ARAF, ZFP41, TMEM115, ZNF473, PCNX4, MRPL20, BCAR3, C1orf159, TSEN2, KPNA1, MTDH, SMTN, SOX7, KLHL42,
TOMM70, TNFRSF25, APLN, PTK2, ANKRD50, TMEM109, SCAP, GFOD3P, PSMD2, SLC39A9, ZC3H12C, TATDN2, UBE2Z, CLTRN, TGFBR3L, GAS2L1, ARG2, SH3BGRL3, POLR3G, ENY2, GNPNAT1, PPP6R1, TMEM120B, RABIF, TACO1,
FNTB, FBXO21, CHRAC1, ARHGAP29, GGA3, TEX2, CCDC7, CAMSAP2, CHML, RRP9, PUSL1, POLR2B, ERCC6, TMX2, CNOT3, TACC1, CFAP20DC, PUF60, DHX30, NOL9, TRNP1, SLX9, LIN9, EMSY, SEC13,
ACACB, NDUFA11, TWF2, ORAI1, TNXB, PHKA1, PPAN-P2RY11, MRPS28, ZNF358, MKRN2, ABHD5, PWP1, PINK1, INTS11, NDUFA3, TIMM9, NAA50, SPAG9, MRPL4, TIMM21, TTPAL, TMEM121, EHD1, FUT8-AS1, CRTAP,
ADISSP, JKAMP, MAP4K2, DENR, MCOLN1, MMEL1, SCYL1, MATN2, SRM, CD320, CLPB, KTN1, AGAP5, RAVER1, DCAF5, NAA30, SYNJ2BP, RNF207, TAF2, ABLIM3, CALM1, CDCA4, TYK2, VEZF1, NUDC,
TRAM1, BCL7A, MAP4K4, SAC3D1, CDK11B, DOCK4, MAPKBP1, ZNF787, ADGRE5, ADAM15, FLNC, HK1, ZNF865, ARHGAP39, FBXW11, TEAD2, PRKCSH, CLPP, PALS1, GNB1, RIPK2, TEX261, SACM1L, H1-0, SLC35B1,
PGBD3, OTULINL, MED6, ACTR10, ITGA2B, TASOR, BAG3, MAPK1IP1L, WNT9A, GMPPB, PLS3, SCRIB, UBE2W, RHOF, ABCB8, YES1, MESP1, ABHD10, GPR137, PRKCZ, PHF20L1, ANKRD13A, GPR156, IFRD2, ECI2,
CEP192, HYLS1, GRAMD1B, NIN, TUBGCP4, GCN1, CLIP2, UBTF, SHB, CENPB, RUFY2, TMEM70, NT5C1B, MIR3940, ZDHHC5, BOP1, DPAGT1, IRF2BPL, FAM86JP, VPS11, RALBP1, PTPN23, CTSW, DUS3L, KIF9-AS1,
PLCH2, TMEM101, FANCM, PHB1, LOC100129046, NCOR2, RFT1, SIRT1, CCDC86, MARCHF2, USP19, ATAD3B, NRIP1, GPR135, BMS1, EME1, CETN3, HSP90AA1, PPP1R12C, YWHAH-AS1, JMJD4, RTKN2, STXBP2, FBXO43, TBX1,
FLNA, RHPN1, CAMK1, RAF1, MACIR, LOC148709, CENATAC, MB21D2, EFNB1, RPS6KA4, CYB561D2, MAPKAPK2, SCNN1D, DECR1, TSPAN15, PRADC1, SLC52A2, POLM, NCKIPSD, FHL1, ANTXR2, NOP10, KRI1, SLC9A7, CDR2L,
TPRG1L, PNKP, LOC100129104, FAM131B, OSBP2, USP4, PI4KB, UBE3B, DUSP4, NR1H2, MED21, ZMIZ1, SLC38A12, ADAM19, VPS26B, QRICH1, TTC3, AP5M1, PRPF19, ZNF579, NR2F1, GNA12, FLNB, KLHDC8B, LRRC24,
XYLB, NME1-NME2, RAB1B, ERCC2, LIMD1, NFYA, RIN2, XAB2, NENF, ELP6, PPP1R16A, DPY19L4, FCRLB, DTD1, OTUD6B-AS1, GRN, ADCK5, DNA2, ARRDC3-AS1, TTYH2, MKS1, ANKRD13C, CCDC47, TRMT61A, DLGAP5,
ZNF532, NHERF2, PAICS, URB1, TRAIP, CCDC92, ERH, CUX1, C12orf43, ZNF7, COG2, NUDCD3, AGO2, SMKR1, IER2, ENTPD3, LOC100130093, ANO10, WWP1, NDUFS8, ZC2HC1A, ANPEP, PSMD9, L3HYPDH, MSS51,
GIT2, ARHGEF18

Low expression (708):
BEND3P3, CIC, RAB5C, KAT2A, STAT3, STAT5B, ALDH16A1, PAFAH1B3, CELF6, HEXA, TSPAN14, CTNNA1, TRAPPC13, COP1, MTERF4, ZNF599, CRNDE, SPATA31H1, PPP1R7, SMG1P2, DHX58, ATP6V0A1, DHRS13, TGS1, NACA4P,
TMEM68, SLC5A10, MIER2, DAZAP2, MYLK3, KLF9, EFCAB12, TMLHE, EIF3IP1, POTEKP, LOC341056, TM2D3, CENPBD1P, SREK1, COQ8B, HSP90B3P, FDFT1, ZNF223, ZNF512, SIL1, ETFA, NAGLU, IREB2, PPWD1, SPARCL1,
GGNBP2, KRAS, COA6, LOC407835, RAPSN, TOGARAM2, RC3H1, NPIPB4, RPS3A, DRC1, NLN, RPL9, LYPLA1, SACK1G, NAA60, ITGA9, CRSP8P, LOC644936, SNX4, BBC3, YWHAEP1, TCEA1, MRPL54, RPL12, COQ4,
SNHG7, RAB2A, MCPH1, MIR4720, ANAPC13, RSPO1, BFSP2, CNOT7, AP1AR, AATF, ETV7, HPDL, RB1CC1, PARP6, GAS5-AS1, MMUT, ZBTB37, NKIRAS2, ZNF518A, ZBTB34, CDKN1B, PCMTD1, RAD50, DDIT4, ISY1-RAB43,
GAS5, DBR1, GSDMA, SCARNA2, SECISBP2, PHF12, RBM34, ATP6V1H, TMEM143, ABCC11, ISY1, ZNF84, RPL7A, RPL19P12, ODR4, NPL, GRK3, LOC100507217, TAPBPL, LOC648771, CD27, ALKBH6, TPRN, RETREG3, TOMM20,
ZNF268, TRIM23, ATF4, ZNF655, EZH1, SLC60A2, VPS37A, MRPL15, RCCD1, NUDT7, ANGPT2, ZXDC, PLPP2, TMEM225B, FAF1, PIM3, TXNDC11, ADIPOR2, LOC143188, CHCHD7, UNC50, MBD4, WBP11P1, ERICH1, WDR73,
LGALS9, URM1, MORC2-AS1, SNORD78, NACA2, ZFAND5, NPIPA1, NRAS, RPS17, ZSCAN20, PTEN, COG7, CNOT8, SNRPA1, QSOX2, PHC1, ZNF200, RASA2, ACTMAP, PHF10, PIPSL, ERCC8, SGTB, CHRNB2, LOC100507306,
CD27-AS1, PASK, LOC100506083, CLPX, LOC100287015, WASHC2C, MUM1, PRAF2, ZFP69, SNORD73A, FBXW4P1, METTL14, PRH1, RPS20, PRXL2A, MIR2110, SFR1, MRPS14, RARS2, OSBPL9, STAC2, LOC284023, NOP53, RHBDD3, ZNF140,
SESN2, RPL27, TOM1, CDHR5, ARID4B, ZNF232, ADAM10, POTEJ, VTN, MIR4461, DNAH6, DCPH1, PDCL, CCDC117, PA2G4P4, ARMC5, ZUP1, PIK3R1, GK5, LMBRD1, SUMO1P3, UBN1, LSM14A, GLUD2, WWP2,
RPL23, TMEM106A, KIRREL2, TP53, GALT, ARPC5, LOC440434, POTEI, CD4, ZNF189, SNORD103A, ABI1, TRIM72, ZC3H7A, MED28, STPG4, PSENEN, ERI1, TRMO, SYCE1L, UBE2B, CDK7, CDC73, RMI1, ALDH8A1,
GRIK1, AUH, NSMAF, FLJ13224, ARHGAP30, RBM18, RPL34, LOC100130331, SNORD75, REL, IDI2-AS1, MAP1LC3B2, ACBD6, FABP6, DCLRE1A, VPS25, VPS33B, EGR1, FUBP1, ANKRD27, THAP8, MIR1244-1, PPP6C, RFK, PRG4,
MIEN1, MIR616, SUPT5H, SLC71A2, SLC25A26, SNORD44, WSB1, EIF3A, SLC5A4, SLC26A4, DPY19L3, MED22, GLUD1, CYBA, ADORA2A-AS1, SLC3A2, LOC100507557, BBS4, OARD1, LOC100287290, CIAO2A, SLC1A5, LCOR, SNORD79, YBX3P1,
PALB2, SCYL3, FOS, SYMPK, TLCD1, PIGS, NRN1L, CYB5R4, SNORD118, CACNA1C, SMG7-AS1, SCAPER, NPIPA3, RSRC1, ZNF207, EDARADD, UMPS, MIR4426, MTMR9, NCOA7, RAB28, ZAN, DNAJC25, CORO7, SENP8,
PACRGL, SNORD80, RPS15A, NRCAM, LINC01128, CENPK, TOR1AIP2, HMGCR, SIAH1, MTRNR2L2, GDPGP1, RPL18, C12orf60, PIK3R4, LSMEM1, COA3, SNHG5, WHAMM, ARID3A, BFAR, C14orf93, AGGF1, ABCG2, PHF3, XPR1,
MORC2, TMEM128, CMTM1, PNRC1, MYH11, MIR1244-2, ZNF222, MPZ, AEBP2, CES2, SREBF2, DDX19B, MTND2P28, POLL, KNOP1, SNORD47, GNAQ, FTH1P3, SNORD18B, PPP4C, ERP44, ZNF691, ELF2, MLLT10, NCKAP1L,
CYP4V2, ZFP36, EEF1A1, FAXDC2, FBXO17, BAIAP2L2, IDI1, STK3, ZNF226, IFT20, SRD5A1, DNM1L, TMOD1, EARS2, CHD7, CCDC121, SNUPN, DENND10P1, EIF5AL1, CEP63, RPL17-C18orf32, UBA5, CORO7-PAM16, PPP1R2B, LOC145783,
APOL2, LOC554206, ABHD17B, XPA, SNORD36B, TRAF4, SNHG8, BLOC1S4, NCK1, GPR179, ATP1B3, WIPF2, ZFR2, SEPTIN1, HFE, HSP90AB3P, FANCF, STAR, ARL6IP1, ZNF267, APTX, IFNGR1, AAGAB, TNKS, FAM86B3P,
ANAPC16, SLX1A-SULT1A3, DEDD2, SNORD74, HINT3, ZNF385C, SNORA68, ZNF19, SNORD36C, MAP3K1, PCBP1-AS1, FBXL5, CARD8, ATP6V1G2-DDX39B, DDX39B, CENPV, CNBP, TMEM186, SMPD2, DRC3, SOCS7, AGPAT5, LOC145837, ARSG, TLL2,
CHRD, LITAF, MIER1, HIKESHI, VPS36, ENTR1, LINC00910, RNF138P1, PROSER3, ACAD9, SCAND2P, GOLGA7, CORIN, AARSD1, LINC01061, NUDT9, TBK1, ITFG1, CDC42SE2, CCDC186, TIGD4, KSR1, DHFR, EXD3, NFIL3,
TCF25, PEX7, CAVIN1, LOC100507412, CCT6B, RWDD2A, ZCCHC10, MIR3654, ZBTB43, CLN6, TRIM32, GABARAPL2, LEPR, RPS10P7, CASKIN1, RMND1, MESD, TMEM141, SMC5, NEK8, CASP3, PPM1B, HMCES, LINC00235, LOC643387,
DENND10, MIR1227, PGAP3, ACAD11, ZNF235, OXLD1, SRFBP1, SWT1, PI4KAP2, SNORD54, BOLA2, C16orf86, RAMAC, CCDC9, MRRF, NOMO1, LOC100505870, HNRNPK, ARMC8, TSTD2, BTG3, AMN1, RPL23A, CTBP1-DT, ZFAND6,
GAPVD1, NSRP1, ZNF830, ICE2, ZNF646, HDDC3, GOSR1, SNORD139, RABGAP1, ADPGK, THBS4, ZNF507, THAP7-AS1, PPFIBP2, PAFAH1B1, TZMP1, CDH4, ARHGAP9, RNF220, FMR1-AS1, ITPKC, SNORD36A, PTCH1, IRF2, MLX,
ANP32B, SMG1P5, MEGF11, ZNF397, DNAJB12, SLC31A1, STAG3L3, LARP7, STARD4, HACD3, AKR1B1, IFT70B, RPL17, RPL32P3, AKR7A3, PTPN18, TBCE, CACNB4, KLHL10, NPIPA2, SUMF2, TAF7, BORCS5, DDTL, ASTE1,
PARP8, ZNF300, RPSAP9, PKD1L3, M6PR, MCEE, LOC100507577, SNORD37, MIR4723, SNORD58B, DERA, SINHCAF, MRPL22, SNORD4A, MIER3, SMAD7, ATPAF2, KIN, ZNF585A, DDT, SURF1, TTF1, JMY, TEF, NFE2L2,
UBE2K, TOR1AIP1, RPS16, PPP1R3B, GRAMD2A, ZNF484, FBXO8, WTAP, CASC3, ZNF688, MAPK8, CUTC, IFT140, LOC81691, LARP1B, MIR943, B3GALNT2, DPP8, KIAA1958, ITFG2, SCAMP1-AS1, CLIP3, DRG1, SNORD18A, SDF2,
SLC25A25, TMEM208, MINDY2, BECN1, FBXO25, TPR, LOC256880, STAMBP, DRD4, ARHGAP17, CCDC81, SLC38A9, SNORD50A, FSAF1, DIPK1A, NIT1, IST1, CCPG1, PPP1R27, RAPGEFL1, SMDT1, TMF1, SLTM, FLOT2, NAA35,
MIR7-1, PSTPIP1, CWC25, ADCY10, MIR630, C19orf47, EIF3CL, MSL1, LOC100507346, MINDY1, CD2BP2, SLC2A5, TOB2, USF2, CNTD1, IVNS1ABP, MDM2, COQ7, LDLRAD1, DPY19L1P1, TOPORS, MYLIP, CCNG2, KDM3B, TOR1B,
PLA2G6, KIAA0232, ZMYND8, MAN2B2, C6orf120, NUFIP2, SLC2A3, EIF1, VPS13B, SNORD81, MT-ND6, CRIPAK, PIAS4, HDIP1, SLC23A1, C19orf73, DAPK1, PSD, CASP7, SLC17A5, GPR19, RBMXL1, IQCH, PCYT2, KAT8,
KDM5A, PMM2, MIEF2, WBP11, ASCC1, RAB11A, LOC100289361, SCAF8
